Organism: Danio rerio
Source: ZFIN single-gene phenotypes, by affected structure or process
Aspect: biological process

Genes whose perturbation gives this phenotype (1):
- gtpbp3 (GTP binding protein 3, mitochondrial): (increased occurrence) gtpbp3<zf2239/zf2239> (AB) ZDB-PUB-190328-4

Phenotype: mitochondrial tyrosyl-tRNA aminoacylation
The process of coupling tyrosine to tyrosyl-tRNA in a mitochondrion, catalyzed by tyrosyl-tRNA synthetase. In tRNA aminoacylation, the amino acid is first activated by linkage to AMP and then transferred to either the 2'- or the 3'-hydroxyl group of the 3'-adenosine residue of the tRNA.
Identifier: GO:0070184
Parent terms: is a tyrosyl-tRNA aminoacylation; is a tRNA aminoacylation for mitochondrial protein translation
